Transcription factor: Sp1 (trans-acting transcription factor 1) (part 1 of 2)
Species: Mus musculus
Database: TFLink, small-scale evidence

Targets (409):
- Abca1: chromatin immunoprecipitation assay, inferred by curator [GTRD, TRRUST]; PMID 22711909, 29087512, 27924024
- Abcb1a: inferred by curator [TRRUST]; PMID 8103518, 29087512
- Abcc1: chromatin immunoprecipitation assay, inferred by curator [GTRD, TRED, TRRUST]; PMID 9865734, 17202159, 29087512, 27924024
- Abcc6: inferred by curator [TRRUST]; PMID 29087512, 17214963
- Abcd2 (ATP-binding cassette, sub-family D member 2): inferred by curator [TRED]; PMID 17202159
- Acaca: chromatin immunoprecipitation assay, inferred by curator [GTRD, TRRUST]; PMID 8576128, 29087512, 27924024
- Ache: chromatin immunoprecipitation assay, inferred by curator [GTRD, ORegAnno]; PMID 7829523, 26578589, 27924024
- Acsbg1: inferred by curator [TRRUST]; PMID 29087512, 16125341
- Acsl4: chromatin immunoprecipitation assay, inferred by curator [GTRD, TRRUST]; PMID 29087512, 23376217, 27924024
- Acss1: inferred by curator [TRRUST]; PMID 14960588, 29087512
- Acta1: inferred by curator [TRED]; PMID 17202159
- Acta2: chromatin immunoprecipitation assay, inferred by curator [GTRD, TRRUST]; PMID 29087512, 12110667, 27924024
- Actc1: inferred by curator [ORegAnno]; PMID 2123467, 26578589
- Adar: chromatin immunoprecipitation assay, inferred by curator [GTRD, TRED]; PMID 27924024, 17202159
- Adcy4 (adenylate cyclase 4): inferred by curator [TRRUST]; PMID 29087512, 18388192
- Adcyap1r1: chromatin immunoprecipitation assay, inferred by curator [GTRD, TRRUST]; PMID 29087512, 27924024, 24045949
- Agt: inferred by curator [TRRUST]; PMID 29087512, 12032593
- Ahr: inferred by curator [TRED, TRRUST]; PMID 17202159, 8806768, 20478378, 29087512, 9778040
- Ahrr: inferred by curator [TRED]; PMID 17202159
- Akr1b7: inferred by curator [TRED]; PMID 17202159
- Aldh3a1: inferred by curator [TRRUST]; PMID 10591537, 29087512
- Alox5: inferred by curator [TRRUST]; PMID 23720274, 29087512
- Alox8: inferred by curator [TRRUST]; PMID 14711820, 29087512
- Alpl: chromatin immunoprecipitation assay, inferred by curator [GTRD, TRED]; PMID 27924024, 17202159
- Aplp1 (amyloid beta precursor like protein 1): inferred by curator [TRRUST]; PMID 29087512, 8786110
- Apoe: chromatin immunoprecipitation assay, inferred by curator [GTRD, TRRUST]; PMID 18467438, 29087512, 27924024
- App: chromatin immunoprecipitation assay, inferred by curator [GTRD, TRRUST]; PMID 29087512, 27924024, 14715929
- Aprt: chromatin immunoprecipitation assay, inferred by curator [GTRD, TRED]; PMID 27924024, 17202159
- Ar: inferred by curator [TRRUST]; PMID 29087512, 22347450
- Asah1: chromatin immunoprecipitation assay, inferred by curator [GTRD, TRRUST]; PMID 29087512, 27924024, 16500425
- Ascl2: chromatin immunoprecipitation assay, inferred by curator [GTRD, TRRUST]; PMID 23071113, 29087512, 27924024
- Atp12a: inferred by curator [TRRUST]; PMID 19420113, 29087512
- Atp2a3: inferred by curator [TRED]; PMID 17202159
- Atxn3: chromatin immunoprecipitation assay, inferred by curator [GTRD, TRRUST]; PMID 15233999, 29087512, 27924024
- Bace1: chromatin immunoprecipitation assay, inferred by curator [GTRD, TRRUST]; PMID 27924024, 29087512, 14701757
- Bach1: chromatin immunoprecipitation assay, inferred by curator [GTRD, TRED, TRRUST]; PMID 17202159, 29087512, 27924024, 11530014
- Bak1: chromatin immunoprecipitation assay, inferred by curator [GTRD, TRED]; PMID 27924024, 17202159
- Bax: inferred by curator [TRED]; PMID 17202159
- Bcl3: chromatin immunoprecipitation assay, inferred by curator [GTRD, TRED]; PMID 27924024, 17202159
- Bdkrb1: inferred by curator [TRED]; PMID 17202159
- Bfsp1: inferred by curator [TRRUST]; PMID 9651486, 29087512
- Bglap: inferred by curator [TRRUST]; PMID 29087512, 21820092
- Bglap2: chromatin immunoprecipitation assay, inferred by curator [GTRD, TRRUST]; PMID 29087512, 27924024, 21820092
- Bhlhe40: chromatin immunoprecipitation assay, inferred by curator [GTRD, TRRUST]; PMID 12657651, 29087512, 27924024
- Birc5 (baculoviral IAP repeat-containing 5): chromatin immunoprecipitation assay, inferred by curator [GTRD, TRED]; PMID 27924024, 17202159
- Bmal1: chromatin immunoprecipitation assay, inferred by curator [GTRD, TRRUST]; PMID 29087512, 24030830, 27924024
- Bmp2: inferred by curator [TRRUST]; PMID 29087512, 17317039
- Bmp4: chromatin immunoprecipitation assay, inferred by curator [GTRD, TRRUST]; PMID 29087512, 27924024, 21411747
- Bmp7: chromatin immunoprecipitation assay, inferred by curator [GTRD, TRRUST]; PMID 20375015, 29087512, 27924024
- Brca1: chromatin immunoprecipitation assay, inferred by curator [GTRD, TRED]; PMID 27924024, 17202159
- Brip1: chromatin immunoprecipitation assay, inferred by curator [GTRD, TRRUST]; PMID 29087512, 27924024, 11530014
- Bsg: chromatin immunoprecipitation assay, inferred by curator [GTRD, TRED, TRRUST]; PMID 22678117, 27924024, 17202159, 29087512, 11814679
- Bsx: chromatin immunoprecipitation assay, inferred by curator [GTRD, TRRUST]; PMID 17944879, 29087512, 27924024
- Btk: inferred by curator [TRRUST]; PMID 8934542, 29087512
- Cadm1: inferred by curator [TRRUST]; PMID 29087512, 21672091
- Casp9: chromatin immunoprecipitation assay, inferred by curator [GTRD, TRED]; PMID 27924024, 17202159
- Cbx2: chromatin immunoprecipitation assay, inferred by curator [GTRD, TRED]; PMID 27924024, 17202159
- Ccl17: inferred by curator [TRED]; PMID 17202159
- Ccl2: chromatin immunoprecipitation assay, inferred by curator [GTRD, TRED, TRRUST]; PMID 12682245, 10636866, 27924024, 9042660, 17202159, 29087512
- Ccna1: inferred by curator [TRRUST]; PMID 29087512, 23112860
- Ccnd1: chromatin immunoprecipitation assay, inferred by curator [GTRD, TRED, TRRUST]; PMID 19850937, 27924024, 10611246, 17202159, 29087512
- Ccnd2: chromatin immunoprecipitation assay, inferred by curator [GTRD, TRED, TRRUST]; PMID 17202159, 29087512, 9339900, 27924024
- Ccnd3: chromatin immunoprecipitation assay, inferred by curator [GTRD, TRED, TRRUST]; PMID 10361118, 27924024, 17202159, 8661116, 29087512
- Cd14: inferred by curator [TRED, TRRUST]; PMID 17202159, 9125541, 29087512
- Cd1d2: inferred by curator [TRRUST]; PMID 22419072, 29087512
- Cd24a: inferred by curator [TRED]; PMID 17202159
- Cd34: inferred by curator [TRED]; PMID 17202159
- Cd5: inferred by curator [TRED]; PMID 17202159
- Cd55: inferred by curator [TRRUST]; PMID 16951346, 29087512
- Cd79a: inferred by curator [TRRUST]; PMID 11000405, 29087512
- Cd79b: inferred by curator [TRED]; PMID 17202159
- Cdc25a: chromatin immunoprecipitation assay, inferred by curator [GTRD, TRED]; PMID 27924024, 17202159
- Cdh1: inferred by curator [TRED]; PMID 17202159
- Cdh5: chromatin immunoprecipitation assay, inferred by curator [GTRD, TRED, TRRUST]; PMID 17202159, 21464949, 29087512, 27924024
- Cdk1: chromatin immunoprecipitation assay, inferred by curator [GTRD, TRED]; PMID 27924024, 17202159
- Cdk5r1: chromatin immunoprecipitation assay, inferred by curator [GTRD, TRRUST]; PMID 29087512, 27924024, 11724806
- Cdk5r2: chromatin immunoprecipitation assay, inferred by curator [GTRD, TRRUST]; PMID 19437621, 29087512, 27924024
- Cdk6: chromatin immunoprecipitation assay, inferred by curator [GTRD, TRRUST]; PMID 29087512, 27924024, 20570586
- Cdkn1a: chromatin immunoprecipitation assay, inferred by curator [GTRD, TRRUST]; PMID 18381445, 17090534, 29087512, 27924024, 23329847, 23066038 and 1 more
- Cdkn1c: chromatin immunoprecipitation assay, inferred by curator [GTRD, TRRUST]; PMID 18513743, 29087512, 27924024
- Cdkn2c: inferred by curator [TRRUST]; PMID 22504641, 29087512
- Cdkn2d: chromatin immunoprecipitation assay, inferred by curator [GTRD, TRRUST]; PMID 15107822, 29087512, 27924024
- Cebpa: chromatin immunoprecipitation assay, inferred by curator [GTRD, TRRUST]; PMID 29087512, 27924024, 10373535
- Cebpd: chromatin immunoprecipitation assay, inferred by curator [GTRD, TRRUST]; PMID 20506344, 27924024, 29087512, 17273900
- Cend1: chromatin immunoprecipitation assay, inferred by curator [GTRD, TRRUST]; PMID 29087512, 27924024, 16181419
- Ces1d (carboxylesterase 1D): inferred by curator [TRRUST]; PMID 29087512, 11337511
- Ces2c: inferred by curator [TRRUST]; PMID 29087512, 15283701
- Chga: inferred by curator [TRED]; PMID 17202159
- Chgb: inferred by curator [TRED]; PMID 17202159
- Cirbp: chromatin immunoprecipitation assay, inferred by curator [GTRD, TRRUST]; PMID 29087512, 27924024, 23046908
- Cited1 (Cbp/p300-interacting transactivator with Glu/Asp-rich carboxy-terminal domain 1): chromatin immunoprecipitation assay, inferred by curator [GTRD, TRED]; PMID 27924024, 17202159
- Ckmt1: chromatin immunoprecipitation assay, inferred by curator [GTRD, TRED]; PMID 27924024, 17202159
- Cldn19: inferred by curator [TRED, TRRUST]; PMID 17202159, 29087512, 15589828
- Col1a1: chromatin immunoprecipitation assay, inferred by curator [GTRD, TRED, TRRUST]; PMID 17202159, 29087512, 27924024, 9870870
- Col1a2 (collagen, type I, alpha 2): inferred by curator [TRED, TRRUST]; PMID 17202159, 29087512, 9143363
- Col2a1: chromatin immunoprecipitation assay, inferred by curator [GTRD, TRRUST]; PMID 29087512, 27924024, 11447232
- Col4a1: inferred by curator [TRED]; PMID 17202159
- Col5a1 (collagen, type V, alpha 1): chromatin immunoprecipitation assay, inferred by curator [GTRD, TRRUST]; PMID 29087512, 27924024, 20888414
- Col7a1: inferred by curator [TRED]; PMID 17202159
- Cops5: chromatin immunoprecipitation assay, inferred by curator [GTRD, TRRUST]; PMID 27924024, 29087512, 18593980
- Cox17 (cytochrome c oxidase assembly protein 17, copper chaperone): chromatin immunoprecipitation assay, inferred by curator [GTRD, TRRUST]; PMID 11997103, 29087512, 27924024
- Cox4i1: chromatin immunoprecipitation assay, inferred by curator [GTRD, TRED, TRRUST]; PMID 17202159, 29087512, 27924024, 1331086
- Cpt1b: inferred by curator [TRED]; PMID 17202159
- Csf1: chromatin immunoprecipitation assay, inferred by curator [GTRD, TRRUST]; PMID 27924024, 29087512, 8407965
- Csf1r: inferred by curator [TRRUST]; PMID 29087512, 9506963
- Csf2: inferred by curator [TRRUST]; PMID 11418664, 29087512
- Csrp2: chromatin immunoprecipitation assay, inferred by curator [GTRD, TRED, TRRUST]; PMID 17202159, 9553112, 29087512, 27924024
- Ctse: chromatin immunoprecipitation assay, inferred by curator [GTRD, TRRUST]; PMID 29087512, 22134960, 27924024
- Ctsl: chromatin immunoprecipitation assay, inferred by curator [GTRD, TRED]; PMID 27924024, 17202159
- Cxadr: chromatin immunoprecipitation assay, inferred by curator [GTRD, TRRUST]; PMID 24478392, 29087512, 27924024
- Cyp11a1: inferred by curator [TRRUST]; PMID 10459866, 9013760, 20371701, 29087512
- Cyp26a1: inferred by curator [TRED]; PMID 17202159
- Dand5: chromatin immunoprecipitation assay, inferred by curator [GTRD, TRRUST]; PMID 29087512, 27924024, 9164849
- Dck: chromatin immunoprecipitation assay, inferred by curator [GTRD, TRED, TRRUST]; PMID 17202159, 29087512, 27924024, 15548386
- Dffb: chromatin immunoprecipitation assay, inferred by curator [GTRD, TRED]; PMID 27924024, 17202159
- Dhfr: chromatin immunoprecipitation assay, inferred by curator [GTRD, TRED]; PMID 27924024, 17202159
- Dlc1: inferred by curator [TRED]; PMID 17202159
- Dlx3: inferred by curator [TRED]; PMID 17202159
- Dmd: inferred by curator [TRRUST]; PMID 15550398, 29087512, 19943855
- Dnm1 (dynamin 1): chromatin immunoprecipitation assay, inferred by curator [GTRD, TRRUST]; PMID 27924024, 29087512, 11809758
- Dnmt1: chromatin immunoprecipitation assay, inferred by curator [GTRD, TRRUST]; PMID 29087512, 27924024, 12071960, 23457487
- Ecm1: chromatin immunoprecipitation assay, inferred by curator [GTRD, TRRUST]; PMID 29087512, 9931498, 27924024
- Egfr (epidermal growth factor receptor): inferred by curator [TRRUST]; PMID 18007664, 29087512
- Egr1 (early growth response 1): chromatin immunoprecipitation assay, inferred by curator [GTRD, TRRUST]; PMID 29087512, 27924024, 8349585
- Epas1: chromatin immunoprecipitation assay, inferred by curator [GTRD, TRRUST]; PMID 16394508, 29087512, 27924024
- Epor: chromatin immunoprecipitation assay, inferred by curator [GTRD, TRED, TRRUST]; PMID 21029371, 27924024, 8521844, 17202159, 29087512
- Esrra: chromatin immunoprecipitation assay, inferred by curator [GTRD, TRRUST]; PMID 12960079, 29087512, 27924024
- Ets1: chromatin immunoprecipitation assay, inferred by curator [GTRD, TRRUST]; PMID 16300938, 29087512, 27924024
- Etv2: chromatin immunoprecipitation assay, inferred by curator [GTRD, TRED]; PMID 27924024, 17202159
- F3: inferred by curator [TRED]; PMID 17202159
- Fabp6: inferred by curator [TRRUST]; PMID 11684682, 29087512
- Fas: chromatin immunoprecipitation assay, inferred by curator [GTRD, TRED]; PMID 27924024, 17202159
- Fasl: inferred by curator [TRED, TRRUST]; PMID 11745351, 17202159, 29087512
- Fbln1: inferred by curator [TRRUST]; PMID 29087512, 11829738
- Fcgr2b (Fc receptor, IgG, low affinity IIb): inferred by curator [TRED]; PMID 17202159
- Fgl2: inferred by curator [TRED]; PMID 17202159
- Fmr1: inferred by curator [TRRUST]; PMID 29087512, 25015265
- Fos: chromatin immunoprecipitation assay, inferred by curator [GTRD, TRRUST]; PMID 27924024, 29087512, 7702750
- Fst: inferred by curator [TRED]; PMID 17202159
- Gabra6 (gamma-aminobutyric acid type A receptor subunit alpha 6): inferred by curator [TRRUST]; PMID 17652716, 29087512
- Gdnf (glial cell line derived neurotrophic factor): inferred by curator [TRED]; PMID 17202159
- Gfap: chromatin immunoprecipitation assay, inferred by curator [GTRD, TRRUST]; PMID 23832770, 29087512, 27924024
- Gfpt2: chromatin immunoprecipitation assay, inferred by curator [GTRD, TRRUST]; PMID 29087512, 27924024, 11167021
- Ggh: chromatin immunoprecipitation assay, inferred by curator [GTRD, TRED]; PMID 27924024, 17202159
- Ghr: chromatin immunoprecipitation assay, inferred by curator [GTRD, TRRUST]; PMID 27924024, 29087512, 11390427
- Gpc4: chromatin immunoprecipitation assay, inferred by curator [GTRD, TRRUST]; PMID 29087512, 27924024, 15297147
- Grin2b (glutamate receptor, ionotropic, NMDA2B (epsilon 2)): inferred by curator [TRED]; PMID 17202159
- Gstk1: inferred by curator [TRRUST]; PMID 29087512, 25024375
- Gstm2: inferred by curator [TRED]; PMID 17202159
- Gyg1: inferred by curator [TRED]; PMID 17202159
- Hba-a1 (hemoglobin alpha, adult chain 1): inferred by curator [TRED]; PMID 17202159
- Hba-x: inferred by curator [TRRUST]; PMID 29087512, 22696638
- Hck: chromatin immunoprecipitation assay, inferred by curator [GTRD, TRED]; PMID 27924024, 17202159
- Hdac1: chromatin immunoprecipitation assay, inferred by curator [GTRD, TRED]; PMID 27924024, 17202159
- Hdac7: chromatin immunoprecipitation assay, inferred by curator [GTRD, TRRUST]; PMID 20889501, 29087512, 27924024
- Heca: inferred by curator [TRRUST]; chromatin immunoprecipitation assay, inferred by curator [GTRD, TRRUST]; PMID 29087512, 16949047, 27924024; chromatin immunoprecipitation assay, inferred by curator [GTRD, TRRUST]; PMID 29087512, 16949047, 27924024
- Hgf: inferred by curator [TRRUST]; PMID 9223667, 29087512
- Hinfp: chromatin immunoprecipitation assay, inferred by curator [GTRD, TRRUST]; PMID 17826007, 29087512, 27924024
- Hmga1: chromatin immunoprecipitation assay, inferred by curator [GTRD, TRRUST]; PMID 29087512, 27924024, 22389255
- Hmga2: inferred by curator [TRRUST]; PMID 11802722, 29087512, 12799440
- Hmgcl: chromatin immunoprecipitation assay, inferred by curator [GTRD, TRRUST]; PMID 29087512, 27924024, 8617516
- Hmgcr: chromatin immunoprecipitation assay, inferred by curator [GTRD, TRRUST]; PMID 29087512, 27924024, 23315940
- Hoxa4 (homeobox A4): inferred by curator [TRED]; PMID 17202159
- Hpn: chromatin immunoprecipitation assay, inferred by curator [GTRD, TRED]; PMID 27924024, 17202159
- Hras: chromatin immunoprecipitation assay, inferred by curator [GTRD, TRED]; PMID 27924024, 17202159
- Hsp90aa1: chromatin immunoprecipitation assay, inferred by curator [GTRD, TRED]; PMID 27924024, 17202159
- Hspa1b: chromatin immunoprecipitation assay, inferred by curator [GTRD, TRED, TRRUST]; PMID 17202159, 14766729, 29087512, 27924024
- Htr1a: chromatin immunoprecipitation assay, inferred by curator [GTRD, TRRUST]; PMID 29087512, 8626793, 27924024
- Htr3a: inferred by curator [TRED]; PMID 17202159
- Htt: chromatin immunoprecipitation assay, inferred by curator [GTRD, TRED]; PMID 27924024, 17202159
- Icam1: chromatin immunoprecipitation assay, inferred by curator [GTRD, TRRUST]; PMID 27924024, 29087512, 11788788
- Ifitm5: inferred by curator [TRRUST]; PMID 23530031, 29087512
- Ifngr2: chromatin immunoprecipitation assay, inferred by curator [GTRD, TRED]; PMID 27924024, 17202159
- Igfbp3: inferred by curator [TRRUST]; PMID 29087512, 11108271
- Il10: inferred by curator [TRED, TRRUST]; PMID 17202159, 29087512, 10861064, 10861063
- Il13: inferred by curator [TRED]; PMID 17202159
- Il2: inferred by curator [TRED, TRRUST]; PMID 17202159, 10656874, 29087512
- Il3ra: chromatin immunoprecipitation assay, inferred by curator [GTRD, TRED]; PMID 27924024, 17202159
- Il5ra (interleukin 5 receptor, alpha): inferred by curator [TRRUST]; PMID 19231596, 29087512
- Il6: inferred by curator [TRRUST]; PMID 29087512, 15688401
- Insr: chromatin immunoprecipitation assay, inferred by curator [GTRD, TRRUST]; PMID 29087512, 27924024, 12665574
- Irs1: inferred by curator [TRRUST]; PMID 29087512, 8544845
- Itga5: chromatin immunoprecipitation assay, inferred by curator [GTRD, TRRUST]; PMID 29087512, 21592318, 27924024
- Itga6: chromatin immunoprecipitation assay, inferred by curator [GTRD, TRRUST]; PMID 17652716, 29087512, 27924024
- Itgav: chromatin immunoprecipitation assay, inferred by curator [GTRD, TRED]; PMID 27924024, 17202159
- Ivl: inferred by curator [TRRUST]; PMID 29087512, 15025563
- Jak3: inferred by curator [TRRUST]; PMID 29087512, 16518416
- Jun: chromatin immunoprecipitation assay, inferred by curator [GTRD, TRRUST]; PMID 29087512, 27924024, 8007947
- Jund: inferred by curator [TRED, TRRUST]; PMID 1714380, 17202159, 29087512
- Kcna5: inferred by curator [TRRUST]; PMID 17660393, 29087512
- Kcnn3: chromatin immunoprecipitation assay, inferred by curator [GTRD, TRRUST]; PMID 20682843, 29087512, 27924024
- Kctd13 (potassium channel tetramerisation domain containing 13): chromatin immunoprecipitation assay, inferred by curator [GTRD, TRRUST]; PMID 15757666, 29087512, 27924024
- Kdm5a: chromatin immunoprecipitation assay, inferred by curator [GTRD, TRRUST]; PMID 25015565, 29087512, 27924024
- Kit: chromatin immunoprecipitation assay, inferred by curator [GTRD, TRED, TRRUST]; PMID 17202159, 29087512, 27924024, 12239153
- Klf16: chromatin immunoprecipitation assay, inferred by curator [GTRD, TRRUST]; PMID 29087512, 18472212, 27924024
- Krt5: inferred by curator [TRRUST]; PMID 29087512, 12024040
- Lama1: chromatin immunoprecipitation assay, inferred by curator [GTRD, TRRUST]; PMID 15220343, 29087512, 27924024, 12519763
- Lcn8: inferred by curator [TRED]; PMID 17202159
- Ldlr: chromatin immunoprecipitation assay, inferred by curator [GTRD, TRED]; PMID 27924024, 17202159
- Lgals1: chromatin immunoprecipitation assay, inferred by curator [GTRD, TRED, TRRUST]; PMID 9931450, 27924024, 10760565, 17202159, 29087512
- Lhcgr: inferred by curator [TRED, TRRUST]; PMID 11174851, 17202159, 29087512
- Lhx4: chromatin immunoprecipitation assay, inferred by curator [GTRD, TRRUST]; PMID 29087512, 27924024, 18053794
- Lipe: chromatin immunoprecipitation assay, inferred by curator [GTRD, TRRUST]; PMID 29087512, 27924024, 11812735
- Lmna: chromatin immunoprecipitation assay, inferred by curator [GTRD, TRRUST]; PMID 29087512, 15219855, 27924024
- Loricrin: inferred by curator [TRRUST]; PMID 29087512, 23341029
- Lpl: inferred by curator [TRRUST]; PMID 29087512, 15755745
- Ltf: inferred by curator [TRED, TRRUST]; PMID 15265983, 17202159, 29087512
- Mapk1: chromatin immunoprecipitation assay, inferred by curator [GTRD, TRED, TRRUST]; PMID 10727414, 12220517, 27924024, 17202159, 29087512
- Mapk3: chromatin immunoprecipitation assay, inferred by curator [GTRD, TRED]; PMID 27924024, 17202159
- Mbp: inferred by curator [TRED, TRRUST]; PMID 1690988, 17202159, 29087512, 10457364
- Mdh1 (malate dehydrogenase 1, NAD (soluble)): chromatin immunoprecipitation assay, inferred by curator [GTRD, TRED]; PMID 27924024, 17202159
